bowl (brother of odd with entrails limited)
Drosophila melanogaster, TFLink, small- and large-scale evidence

Targets (1):
- bab2 (bric a brac 2)
